positive regulation of protein transport
Rattus norvegicus, Gene Ontology annotations

Any process that activates or increases the frequency, rate or extent of the directed movement of a protein into, out of or within a cell, or between cells, by means of some agent such as a transporter or pore.

Identifier: GO:0051222
Synonyms: up regulation of protein transport; up-regulation of protein transport; upregulation of protein transport
Parent terms: is a positive regulation of transport; is a regulation of protein transport; is a positive regulation of protein localization; is a positive regulation of establishment of protein localization
Regulates: positively regulates protein transport
Child terms with annotated genes: positive regulation of Golgi to plasma membrane protein transport (6); positive regulation of protein secretion (186); positive regulation of intracellular protein transport (99); positive regulation of lipoprotein transport (6); positive regulation of retrograde protein transport, ER to cytosol (3); positive regulation of protein import (2); positive regulation of ubiquitin-dependent endocytosis (2)
Aspect: biological process
Evidence codes: IDA direct assay; IEA electronic annotation; IMP mutant phenotype; ISO sequence orthology

Genes annotated directly (6):
- Lrp1 (LDL receptor related protein 1): involved in, IMP PMID:11100124
- Chp1 (calcineurin-like EF-hand protein 1): involved in, IDA PMID:21543739
- Prkcz (protein kinase C, zeta): involved in, IMP PMID:15007074
- Tnf (tumor necrosis factor): involved in, IDA PMID:12118012; IEA; ISO
- Src (SRC proto-oncogene, non-receptor tyrosine kinase): involved in, IMP PMID:15007081
- Gper1 (G protein-coupled estrogen receptor 1): involved in, IEA

Further genes annotated to more specific terms (293):
A1cf, Aacs, Abat, Abcc8, Abcg1, Acsl3, Acsl4, Adam9, Adcy8, Adora2a, Agt, Akap5, Akt1, Aldoa, Ang, Ankrd1, Anp32b, Anxa13, Apbb1, Apbb3, Apoe, App, Arf1, Arf6, Arrb1,
Asph, Atg7, Atp13a2, Atp2c1, B3gat3, Bad, Bag3, Baiap3, Bcap31, Blk, Brca1, Bsg, C1qtnf12, C1qtnf3, C2cd2l, Cacna1c, Cacna1d, Cacna1e, Cacna2d1, Cacng4, Camk1, Camk2n1, Camk4, Camp, Capn10,
Cartpt, Cask, Casr, Cck, Cd2ap, Cd33, Cd38, Cdc42, Cdh1, Cdk1, Cep131, Cep290, Chp2, Chrm1, Cln3, Cnst, Commd1, Crh, Ctdspl2, Dctn1, Dmap1, Dnm1l, Doc2b, Dynll1, Ect2,
Edem1, Edem2, Efcab7, Efna5, Egfr, Eif3e, Emd, Ep300, Exph5, F2rl1, Fam170a, Ffar1, Fga, Fgb, Fgg, Flna, Frmd4a, Fto, Gas6, Gcg, Gck, Ghrl, Gip, Gipr, Gja1,
Gli3, Glp1r, Glrx, Glud1, Glul, Gnas, Golph3, Golph3l, Gpld1, Gpr27, Gpr39, Gpr68, Gprc6a, Gsk3b, Hcar2, Hcfc1, Hcls1, Hdac3, Hif1a, Hnf1a, Hnrnpm, Hsp90aa1, Hsp90ab1, Hyal2, Ice1,
Ier3ip1, Igf1, Il13, Il1a, Il6, Ins1, Ins2, Ipo5, Irs2, Isl1, Jak2, Jup, Kcnn4, Kif20b, Kif3a, Kif5b, Lep, Lepr, Lrp2, Lrrc8a, Mapk1, Mapk14, Mavs, Mcu, Mdm2,
Mir7b, Mllt6, Mlxipl, Mmp13, Mpc2, Mrgpre, Myh10, Myh9, Myo18a, Myrip, Nadk, Ncoa6, Neurod1, Nkx6-1, Nlgn2, Nmu, Nnat, Nr0b2, Nr1h2, Nr1h4, Nutf2, Oaz1, Oaz2, Oaz3, Oga,
Olr59, Osbp, Oxct1, P2rx7, Pard6a, Pck2, Pcm1, Pcnt, Pcsk1, Pdcd10, Pdx1, Pfkfb1, Pfkm, Pgrmc1, Pik3r1, Pik3r2, Pla2g6, Plk3, Pofut3, Pofut4, Ppard, Pparg, Ppia, Ppial4d, Ppid,
Ppm1a, Ppp3cb, Prkaca, Prkcd, Prkce, Prkcq, Prkd1, Prkn, Prpf4b, Prr5l, Psmd9, Ptbp1, Ptger4, Ptgs2, Ptpn22, Ptpn23, Ptpn5, Rab29, Rab34, Rac1, Rack1, Ran, Rapgef3, Rapgef4, Rbm22,
Rbp4, Rfx6, Ripor1, Rph3al, RT1-Db1, Rufy3, Rxra, Sec24a, Serp1, Sfn, Shh, Sirt1, Sirt3, Sirt6, Slc25a12, Slc2a2, Slc30a8, Smo, Snap25, Sox4, Stx4, Stxbp5l, Sybu, Sytl4, Tardbp,
Tcf7l2, Tek, Tgfb1, Tgfb2, Tgfb3, Tlr2, Tlr4, Tm7sf3, Tmed10, Tmem132a, Tmem97, Tnfrsf1a, Tpr, Trem2, Trh, Trim28, Trpa1, Trpm2, Trpm4, Trpm5, Trpv4, Tsg101, Uaca, Ubr5, Ucn3,
Unc13b, Vamp2, Vamp8, Vegfc, Vps28, Vps35, Vsnl1, Wipf1, Wls, Xbp1, Xpo4, Ywhae, Zc3h12a, Zdhhc2, Zfand1, Zfp384, Zic1, Zpr1
